GO term: AGC codon-amino acid adaptor activity
Species: Candida dubliniensis CD36
Database: Gene Ontology annotations
Description: A triplet codon-amino acid adaptor activity that recognizes an AGC codon.
Identifier: GO:0033446
Parent terms: is a triplet codon-amino acid adaptor activity
Aspect: molecular function
Evidence codes: ISM sequence model

Genes annotated directly (1):
- tS(GCU)1: enables, ISM PMID:9023104
